Relations of Homo sapiens AZGP1 in MSigDB transcription factor motif sets, through Pathway Commons

AZGP1 has its expression controlled by MAZ.